RAD51 (RAD51 recombinase) (part 2 of 2)
Homo sapiens, TFLink, small- and large-scale evidence

Targets, continued:
MRPL48, MRPL54, MRPS11, MRPS15, MRPS18B, MRPS18C, MRPS2, MRPS23, MRPS24, MRPS28, MRPS30, MRPS33, MRRF, MS4A1, MS4A6A, MSANTD3, MSANTD4, MSH5, MSI2, MSTO1, MT-ATP6, MT-CO1, MT-CO2, MT-CO3, MT-CYB,
MT-ND1, MT-ND2, MT-ND3, MT-ND4, MT-ND4L, MT-ND5, MTA1, MTA2, MTAP, MTBP, MTCH1, MTCH2, MTCL2, MTDH, MTERF3, MTERF4, MTF2, MTFP1, MTG2, MTHFD1, MTHFD2, MTHFR, MTHFSD, MTIF2, MTM1,
MTMR14, MTMR6, MTMR8, MTPAP, MTREX, MTRNR2L1, MTSS2, MTUS1, MTX3, MUC1, MUS81, MUTYH, MVB12A, MVK, MVP, MXD3, MXD4, MXRA7, MXRA8, MYB, MYC, MYD88, MYDGF, MYL12A, MYL5,
MYL6B, MYLIP, MYMK, MYNN, MYO15A, MYO15B, MYO18A, MYO1C, MYO9A, MZB1, N4BP2, N4BP2L1, N4BP2L2, NAA15, NAA38, NAA40, NAA50, NAA60, NAA80, NAALADL1, NAB2, NABP1, NABP2, NACC1, NADK,
NADK2, NAE1, NAGK, NAGLU, NAGPA, NAMPT, NAP1L5, NAPA, NAPEPLD, NAPRT, NARF, NAT10, NATD1, NBDY, NBPF1, NCALD, NCBP1, NCK2, NCKAP1, NCLN, NCOA2, NCOA6, NCR3LG1, NDE1, NDRG1,
NDST1, NDUFA7, NDUFA9, NDUFAB1, NDUFAF4, NDUFAF5, NDUFB3, NDUFB7, NDUFC1, NDUFS1, NDUFS4, NDUFS6, NDUFS7, NDUFV2, NDUFV3, NECAB1, NECAP2, NECTIN2, NEDD8, NEDD8-MDP1, NEK2, NEMP1, NET1, NEU1, NEU4,
NEURL2, NEURL3, NEUROD1, NFATC1, NFATC3, NFE2, NFE2L1, NFIX, NFKB1, NFKBIB, NFKBIE, NFKBIZ, NFX1, NFXL1, NGEF, NGLY1, NHLRC1, NHLRC2, NHLRC3, NHSL3, NIBAN1, NINL, NIP7, NIPA2, NIPSNAP1,
NIPSNAP3B, NISCH, NIT1, NKAIN4, NKAPD1, NKPD1, NLGN1, NLRC5, NLRP1, NLRP10, NMB, NMD3, NME1, NME2, NME4, NMNAT3, NMRAL1, NMU, NNT, NOC3L, NOCT, NOD2, NOL10, NOL4, NOL6,
NOL7, NOL8, NOP10, NOP14, NOP56, NOS3, NOSIP, NOTCH3, NPAS1, NPAT, NPFFR2, NPHP4, NPL, NPM2, NPRL3, NPTN, NPTX1, NPW, NPY1R, NR1D1, NR1D2, NR1I2, NR2F6, NR3C1, NR3C2,
NR5A1, NR6A1, NRAS, NRBF2, NRBP1, NRDC, NRG2, NRL, NRP1, NRROS, NRXN1, NRXN2, NSD1, NSD3, NSFL1C, NSL1, NSMAF, NSMCE2, NSMCE3, NSUN2, NSUN6, NT5DC2, NT5DC4, NTHL1, NTMT1,
NTRK1, NUAK2, NUCB1, NUCKS1, NUCLEOLIN, NUDC, NUDCD3, NUDT1, NUDT4, NUDT4B, NUDT9, NUP155, NUP188, NUP210, NUP37, NUP50, NUP88, NUP98, NUS1, NUTM1, NXPE4, NXT2, OAS3, OAT, OBP2A,
OBSCN-AS1, OBSL1, OCIAD1, ODAD1, ODAD3, ODC1, ODR4, OGDHL, OGFR, OGN, OGT, OLA1, OLFM2, OOEP, OPA1, OR2F2, ORAI1, ORAI2, ORAI3, ORC1, ORC4, ORC6, OSBP, OSBPL1A, OSBPL2,
OSBPL5, OSBPL8, OSBPL9, OSCP1, OSER1, OSGEP, OSGEPL1, OSGIN2, OSM, OSTC, OTUB2, OTUD1, OTUD3, OTUD5, OTUD7B, OXA1L, OXLD1, OXSR1, P3H3, P4HA2, PA2G4, PAAF1, PABIR1, PABPC1, PABPN1,
PACC1, PACRGL, PADI2, PADI6, PAFAH2, PAGE4, PAGE5, PAIP2, PAK1, PAK1IP1, PALB2, PALD1, PALLD, PALM3, PAM, PANK1, PANK3, PANK4, PAPPA, PARD3, PARL, PARN, PARP12, PARP16, PARP3,
PARP6, PARPBP, PARVB, PATL1, PAXBP1, PAXIP1, PBLD, PBXIP1, PC, PCBP1, PCBP3, PCDH1, PCED1A, PCED1B, PCF11, PCGF2, PCID2, PCLAF, PCM1, PCNX3, PCNX4, PCYT1A, PDCD1, PDCD5, PDCD6,
PDCD6IP, PDE11A, PDE12, PDE4A, PDE6B, PDE8A, PDGFB, PDGFRB, PDHX, PDIA4, PDIA5, PDK2, PDP1, PDP2, PDPR, PDX1, PDXK, PDZD8, PDZK1, PDZRN3, PEAK1, PEBP1, PECR, PELI3, PELP1,
PEMT, PEPD, PER1, PER2, PER3, PES1, PET117, PEX10, PEX13, PEX14, PEX16, PEX5, PEX7, PFDN2, PFKFB2, PFKFB3, PFKL, PGAP4, PGAP6, PGBD2, PGBD3, PGCKA1, PGK1, PGM1, PGM2L1,
PGP, PGRMC2, PHACTR1, PHC2, PHC3, PHF1, PHF19, PHF20, PHF20L1, PHF3, PHF5A, PHF7, PHIP, PHKA2, PHKG2, PHLDA2, PHLDB1, PHPT1, PHRF1, PHTF2, PHYH, PI4K2B, PI4KA, PIAS4, PICALM,
PIDD1, PIERCE1, PIF1, PIGH, PIGP, PIGR, PIGT, PIGX, PIH1D1, PIH1D2, PIK3AP1, PIK3C2A, PIK3CD, PIKFYVE, PIM1, PIM2, PINK1, PINX1, PIP4K2C, PIP4P1, PIP4P2, PIP5K1A, PIP5KL1, PIR, PISD,
PITPNM2, PITX3, PIWIL4, PKD1L2, PKHD1L1, PKN1, PKN2, PKNOX1, PLA2G12A, PLA2G15, PLA2G4C, PLA2G4F, PLA2G6, PLAAT2, PLAU, PLBD2, PLCG1, PLCG2, PLD3, PLD4, PLD6, PLEK, PLEKHA4, PLEKHA6, PLEKHA8,
PLEKHB2, PLEKHG2, PLEKHH3, PLEKHM1, PLIN2, PLIN3, PLK1, PLK3, PLS1, PLTP, PLXDC1, PLXNB3, PLXNC1, PMFBP1, PMM2, PNISR, PNKD, PNKP, PNMA8A, PNMA8C, PNO1, PNOC, PNPLA7, PNPLA8, PNPO,
PNPT1, PNRC2, POC1A, POC1B, POC1B-GALNT4, POGK, POGLUT1, POGLUT2, POLDIP2, POLE3, POLE4, POLR1B, POLR1D, POLR1G, POLR2A, POLR2H, POLR2I, POLR3A, POLR3C, POLR3D, POLR3E, POMT1, POP1, POU2AF1, POU6F2,
PPA1, PPARD, PPARGC1A, PPAT, PPCS, PPDPFL, PPEF1, PPFIA4, PPFIBP2, PPHLN1, PPIA, PPID, PPIH, PPIL4, PPM1A, PPM1E, PPM1H, PPM1K, PPM1L, PPOX, PPP1CC, PPP1R10, PPP1R12B, PPP1R12C, PPP1R13L,
PPP1R14B, PPP1R14D, PPP1R16A, PPP1R26, PPP1R37, PPP1R3B, PPP1R3C, PPP1R3D, PPP1R3E, PPP2R2C, PPP2R3B, PPP2R3C, PPP2R5A, PPP2R5C, PPP3R1, PPP4R4, PPP5D1P, PPP6R1, PPP6R3, PPT1, PRADC1, PRAF2, PRAME, PRCC, PRCD,
PRDM15, PRDM2, PRDX3, PRDX4, PRDX5, PRDX6, PRELID1, PREPL, PRICKLE3, PRKAB1, PRKAG1, PRKAR1A, PRKAR1B, PRKAR2B, PRKCA, PRKCE, PRKCSH, PRKD2, PRMT3, PRMT9, PROCR, PRORP, PROSER1, PROZ, PRPF18,
PRPF19, PRPF3, PRPF31, PRPF38A, PRPF38B, PRPF39, PRPF40A, PRPF6, PRPSAP1, PRPSAP2, PRR13, PRR3, PRR5, PRR5-ARHGAP8, PRRC2B, PRRC2C, PRRG2, PRRT3, PRSS21, PRTFDC1, PRUNE1, PRUNE2, PRXL2A, PRXL2B, PSAP,
PSMA1, PSMA4, PSMA5, PSMB1, PSMB10, PSMB3, PSMC2, PSMD11, PSMD3, PSMD4, PSMD6, PSMD9, PSME3IP1, PSTPIP1, PTBP1, PTCD1, PTCH1, PTDSS1, PTDSS2, PTEN, PTGES2, PTGFR, PTGR3, PTHLH, PTP4A1,
PTP4A2, PTPDC1, PTPN1, PTPN13, PTPN18, PTPN23, PTPRF, PTPRM, PTPRS, PUM1, PUM2, PUM3, PURG, PUS1, PUS10, PVRIG, PWP1, PWWP2A, PXMP4, PYCR2, PYCR3, QKI, QRFP, QTGAL, QTRT1,
QTRT2, RAB11FIP1, RAB11FIP5, RAB13, RAB17, RAB21, RAB24, RAB28, RAB29, RAB30, RAB33B, RAB39A, RAB3GAP2, RAB42, RAB5A, RAB7A, RABAC1, RABEP1, RABEP2, RABGAP1L, RACGAP1, RAD1, RAD17, RAD23A, RAD50,
RAD51, RAD51AP1, RAD51D, RAD54L, RAD9A, RADIL, RAF1, RAI14, RALA, RALGAPA1, RALGAPA2, RALGDS, RAMAC, RANBP1, RANBP2, RANGAP1, RANGRF, RAP2A, RAPGEF1, RAPGEF3, RAPGEF6, RARA, RASAL3, RASGEF1C, RASGRF2,
RASGRP3, RASSF2, RBAK, RBAK-RBAKDN, RBBP4, RBBP5, RBBP6, RBBP8NL, RBFOX2, RBKS, RBL1, RBM15, RBM15B, RBM18, RBM19, RBM28, RBM3, RBM43, RBM47, RBM6, RBMXL1, RBSN, RBX1, RC3H2, RCAN1,
RCAN3, RCBTB1, RCC2, RCCD1, RCHY1, RCL1, RCOR3, RCSD1, RCVRN, RECQL5, RELA, RELB, RELL1, RENBP, REPIN1, RETREG2, REV1, REV3L, REXO2, REXO4, RFC1, RFESD, RFK, RFT1, RFX1,
RFX4, RFXANK, RGL1, RGL2, RGS10, RGS12, RGS14, RGS3, RGS9BP, RHBDD1, RHBDD3, RHCG, RHEB, RHEBL1, RHEX, RHNO1, RHOA, RHOBTB3, RHOG, RHOH, RHOT1, RIC1, RIDA, RIF1, RILP,
RILPL1, RIMBP2, RIMOC1, RIN1, RINT1, RIOK2, RIOK3, RIOX2, RIPOR3, RIT1, RITA1, RLF, RLIG1, RLIM, RMC1, RMDN3, RMI2, RMND1, RMND5A, RMP64, RNASEH1, RNASEK, RNASEK-C17orf49, RND2, RNF10,
RNF114, RNF115, RNF128, RNF13, RNF14, RNF145, RNF146, RNF166, RNF181, RNF182, RNF185, RNF187, RNF19B, RNF220, RNF227, RNF24, RNF34, RNF4, RNF41, RNF43, RNF44, RNF5, RNFT2, RNH1, RNMT,
RO60, ROBO3, ROCK1, RORC, RPA2, RPA3, RPAIN, RPF2, RPH3A, RPH3AL, RPL10, RPL13A, RPL19, RPL22, RPL22L1, RPL23, RPL24, RPL27, RPL32, RPL34, RPL35A, RPL36, RPL36AL, RPL37, RPL38,
RPL4, RPL5, RPL6, RPL7L1, RPRD1B, RPS14, RPS15, RPS15A, RPS19BP1, RPS20, RPS26, RPS28, RPS5, RPS6KA3, RPS6KA5, RPS6KC1, RPS8, RPS9, RPSA, RPUSD4, RRAGA, RRAGB, RRAGC, RRAS2, RREB1,
RRM2, RRP12, RRP15, RRP9, RRS1, RSPH6A, RSPRY1, RSRC1, RTN4R, RTTN, RUFY1, RUFY3, RUNX1, RUNX3, RUSC1, RUSC2, RWDD1, S100A11, S100A6, S100PBP, SACK1A, SACK1G, SAE1, SAMD10, SAMM50,
SAMTOR, SAP25, SAP30, SAP30BP, SARM1, SASH3, SATB2, SAXO1, SAXO2, SAXO5, SBDS, SBNO1, SBNO2, SC5D, SCAF11, SCAMP3, SCAMP4, SCAMP5, SCAND3, SCAP, SCAPER, SCARB1, SCFD1, SCFD2, SCLY,
SCMH1, SCN1A, SCN5A, SCN9A, SCNN1B, SCO2, SCP2, SCPEP1, SCRIB, SCRN2, SCYGR2, SCYL1, SCYL2, SCYL3, SDCCAG8, SDE2, SDF2L1, SDF4, SDHAF4, SDHB, SDHC, SDHD, SDR39U1, SEC11C, SEC14L1,
SEC22B, SEC22C, SEC23IP, SEC24A, SEC24D, SEC63, SEH1L, SELENOH, SELPLG, SEMA4C, SENP8, SEPHS2, SEPSECS, SEPTIN11, SEPTIN2, SEPTIN4, SEPTIN7, SEPTIN8, SERF2, SERINC5, SERPINB6, SERPINE1, SERPINE2, SERTAD2, SET,
SETD1A, SETD2, SETD6, SETD7, SETD9, SETDB1, SETMAR, SETX, SF3A3, SF3B1, SF3B6, SFMBT2, SFR1, SFT2D2, SFT2D3, SFTA2, SFXN2, SFXN5, SGCA, SGMS1, SGO1, SGSH, SGSM1, SGSM3, SGTA,
SH2B1, SH2B3, SH2D2A, SH2D3A, SH2D3C, SH2D5, SH3BP2, SH3GL1, SH3TC1, SHARPIN, SHCBP1, SHISA4, SHISAL2B, SHMT1, SHMT2, SHOC1, SHOC2, SHPK, SIDT2, SIGLEC14, SIGLEC5, SIK3, SIL1, SIPA1, SIPA1L3,
SIRAL1, SIRT1, SIRT2, SIRT4, SIRT6, SIRT7, SKAP1, SKAP2, SKIC3, SLAMF7, SLC11A2, SLC12A5, SLC12A6, SLC12A7, SLC12A8, SLC13A3, SLC15A3, SLC15A4, SLC16A13, SLC18B1, SLC19A1, SLC19A2, SLC1A5, SLC1A7, SLC20A1,
SLC22A11, SLC22A23, SLC22A4, SLC23A3, SLC24A1, SLC25A10, SLC25A12, SLC25A13, SLC25A16, SLC25A19, SLC25A26, SLC25A29, SLC25A31, SLC25A32, SLC25A33, SLC25A36, SLC25A38, SLC25A4, SLC25A44, SLC25A46, SLC25A5, SLC25A51, SLC25A53, SLC26A11, SLC26A2,
SLC27A1, SLC2A13, SLC2A4, SLC2A8, SLC2A9, SLC31A2, SLC33A1, SLC35A4, SLC35A5, SLC35B2, SLC35B3, SLC35C1, SLC35D2, SLC35D4, SLC35E2A, SLC35E3, SLC35F2, SLC35F6, SLC35H1, SLC36A1, SLC36A3, SLC37A3, SLC38A1, SLC38A2, SLC38A6,
SLC38A7, SLC39A11, SLC39A6, SLC39A7, SLC39A8, SLC39A9, SLC3A2, SLC41A1, SLC41A2, SLC43A1, SLC45A4, SLC48A1, SLC49A4, SLC4A1AP, SLC4A2, SLC4A5, SLC51B, SLC60A2, SLC61A1, SLC66A1, SLC67A1, SLC68A1, SLC6A1, SLC6A6, SLC71A3P,
SLC7A7, SLC7A8, SLC8A2, SLC8A3, SLC9A1, SLC9A2, SLC9A5, SLC9A8, SLCO2B1, SLCO4A1, SLCO5A1, SLF2, SLFN11, SLMAP, SLX4, SMAD2, SMAD5, SMAD6, SMAD7, SMARCC1, SMARCD1, SMARCD2, SMC3, SMCO1, SMCR8,
SMG1, SMG6, SMG7, SMG8, SMIM10, SMIM10L1, SMIM12, SMIM26, SMIM29, SMIM38, SMIM43, SMNDC1, SMTN, SMURF1, SMYD3, SNAI1, SNAI3, SNAP29, SNAPC5, SNAPIN, SNIP1, SNN, SNRNP200, SNRNP48, SNRNP70,
SNRPA, SNRPA1, SNRPB2, SNRPC, SNRPD1, SNRPE, SNUPN, SNX1, SNX13, SNX16, SNX2, SNX3, SNX30, SNX32, SNX4, SNX5, SNX8, SOCS2, SOCS5, SOHLH1, SOHLH2, SON, SORBS1, SOS1, SOWAHD,
SOX12, SOX7, SOX8, SP1, SP100, SPACA6, SPAG17, SPAG8, SPAG9, SPART, SPATA2, SPATA20, SPATC1L, SPCS2, SPDYC, SPEG, SPG11, SPG21, SPHK1, SPIN2B, SPINK4, SPINK9, SPINT2, SPNS1, SPOCD1,
SPON2, SPPL3, SPRED1, SPRED3, SPRING, SPRYD4, SPSB2, SPTA1, SPTB, SPTBN2, SPTBN4, SPTLC1, SPTLC2, SRCAP, SRD5A1, SRD5A3, SREBF1, SREK1, SRFBP1, SRGAP3, SRI, SRP19, SRP54, SRP72, SRP9,
SRPK1, SRPK2, SRPRA, SRRD, SRRM1, SRSF2, SRSF3, SRSF4, SRSF6, SSBP1, SSBP4, SSR1, SSR3, ST13, ST18, ST3GAL4, ST3GAL6, ST6GALNAC2, ST6GALNAC3, ST7, ST8SIA6, STAG3, STAMBP, STAP2, STARD10,
STARD13, STARD4, STAT1, STAT3, STAT6, STC2, STEEP1, STIL, STIP1, STK10, STK17B, STK25, STK26, STK33, STK4, STMN1, STOM, STRN4, STT3A, STT3B, STUB1, STX10, STX16, STX16-NPEPL1, STX2,
STX4, STX6, STX8, STYX, SUB1, SUCO, SUGCT, SUGP2, SUMF1, SUMF2, SUMO2, SUMO3, SUN2, SUOX, SUPT16H, SUPT5H, SUPT7L, SUPV3L1, SURF6, SUSD1, SUV39H2, SVBP, SVOP, SYBU, SYDE2,
SYF2, SYMPK, SYN2, SYNCRIP, SYNE1, SYNE2, SYNGAP1, SYNGR2, SYNJ2, SYNPO, SYNRG, SYPL2, SYT12, SYT17, SYT5, TAB2, TAC1, TACC1, TACC2, TACC3, TACO1, TACR2, TADA1, TAF1, TAF11,
TAF12, TAF1A, TAF3, TAF4, TAF4B, TAF6, TAF6L, TAF8, TAF9, TAFA2, TAFAZZIN, TAGLN2, TAL1, TAL2, TAMALIN, TAOK3, TAPBP, TAPBPL, TARDBP, TARS1, TARS2, TASOR2, TASP1, TATDN2, TBC1D1,
TBC1D10A, TBC1D13, TBC1D15, TBC1D16, TBC1D17, TBC1D20, TBC1D22A, TBC1D23, TBC1D2B, TBC1D31, TBC1D5, TBC1D9B, TBCB, TBCD, TBCEL, TBK1, TBKBP1, TBL1X, TBP, TBX6, TCEA1, TCEA2, TCEAL1, TCEAL3, TCEAL4,
TCEAL8, TCEAL9, TCEANC, TCEANC2, TCERG1, TCF25, TCF3, TCF4, TCF7, TCFL5, TCHP, TCIRG1, TCN2, TCP11, TCP11L2, TDG, TDRD3, TDRD5, TEAD3, TEC, TECR, TEF, TEN1, TENT2, TENT5A,
TENT5B, TESK2, TEX10, TEX12, TEX29, TFAP2C, TFB1M, TFCP2, TFIP11, TG, TGFB2, TGFB3, TGFBR1, TGM5, TGOLN2, THAP5, THAP6, THAP7, THAP8, THBS4, THEM4, THNSL1, THOC1, THOC2, THOP1,
THRAP3, THUMPD2, THUMPD3, TIGD2, TIGD5, TIGD6, TIGIT, TIMELESS, TIMM10, TIMM13, TIMM22, TIMM29, TIMM44, TIMM50, TIMM8A, TIMM9, TIMMDC1, TIPE1, TIPIN, TJP3, TK1, TK2, TKFC, TKTL2, TLCD2,
TLCD4, TLCD5, TLE3, TLE4, TLE6, TM7SF3, TM9SF4, TMA16, TMA7, TMC6, TMC8, TMCO4, TMED1, TMED10, TMED3, TMEFF2, TMEM100, TMEM102, TMEM106A, TMEM108, TMEM114, TMEM116, TMEM126A, TMEM126B, TMEM131,
TMEM135, TMEM140, TMEM144, TMEM14C, TMEM156, TMEM161B, TMEM167B, TMEM169, TMEM17, TMEM18, TMEM184A, TMEM186, TMEM198, TMEM214, TMEM219, TMEM222, TMEM232, TMEM245, TMEM247, TMEM248, TMEM258, TMEM259, TMEM268, TMEM273, TMEM39A,
TMEM42, TMEM43, TMEM52, TMEM59, TMEM60, TMEM63A, TMEM64, TMEM79, TMEM87B, TMEM8B, TMEM91, TMPPE, TMPRSS4, TMPRSS6, TMUB1, TNFAIP3, TNFRSF10B, TNFRSF13C, TNFRSF14, TNFRSF21, TNFRSF8, TNFSF9, TNIP2, TNKS2, TNNC1,
TNPO2, TNPO3, TNRC18, TNRC6A, TNRC6B, TNRC6C, TNS1, TNS2, TNS4, TOB1, TOGARAM1, TOGARAM2, TOM1, TOM1L2, TOMM20, TOMM22, TOMM34, TOMM5, TONSL, TOP1, TOP2B, TOP3A, TOR1A, TOR1AIP2, TOR3A,
TOR4A, TP53BP1, TP53BP2, TP53INP1, TPD52L1, TPD52L2, TPM3, TPP1, TPP2, TPR, TPRA1, TPRG1, TPRG1L, TPRN, TRA2A, TRAF4, TRAF5, TRAF6, TRAJ50, TRAK1, TRAPPC2, TRAPPC2B, TRAPPC2L, TRAPPC3, TRAPPC5,
TRAPPC6A, TRAPPC8, TRAPPC9, TRDMT1, TRDV3, TREM1, TREX1, TRIB1, TRIB3, TRIM11, TRIM25, TRIM37, TRIM38, TRIM39, TRIM41, TRIM55, TRIM67, TRIM69, TRIM7, TRIM8, TRIP10, TRIP11, TRIP12, TRIP4, TRIP6,
TRMO, TRMT1, TRMT10B, TRMT112, TRMT2A, TRMT5, TRMT6, TRNAU1AP, TRPC4AP, TRPM7, TRPV3, TRUB2, TSACC, TSC1, TSC2, TSC22D2, TSC22D3, TSC22D4, TSEN2, TSHZ1, TSLIG1, TSLIG3B, TSN, TSNARE1, TSPAN13,
TSPAN14, TSPAN3, TSR2, TSR3, TSSK3, TST, TTC1, TTC21A, TTC21B, TTC3, TTC39A, TTC7A, TTC9B, TTI2, TTL, TTLL11, TTLL4, TTLL9, TTYH3, TUBA1A, TUBA1B, TUBA1C, TUBB, TUBB2A, TUBB4B,
TULP3, TULP4, TUSC3, TVP23A, TVP23B, TWF2, TXLNA, TXLNG, TXN, TXNDC12, TXNDC16, TXNIP, TXNL1, TXNRD1, TXNRD2, TYMS, TYW1, TYW2, TYW5, TZMP1, U2SURP, UAP1, UBA1, UBA52, UBA6,
UBA7, UBAC1, UBAP2, UBAP2L, UBB, UBC, UBE2B, UBE2C, UBE2D3, UBE2D4, UBE2F, UBE2G2, UBE2I, UBE2O, UBE2Q1, UBE2S, UBE2V2, UBE3B, UBE3D, UBE4B, UBFD1, UBIAD1, UBL4A, UBL5, UBN1,
UBR5, UBTD1, UBXN1, UBXN11, UBXN6, UBXN8, UCHL3, UCHL5, UCKL1, UCP2, UFC1, UFSP1, UGGT1, UGT1A1, UGT8, ULBP1, ULK3, ULK4, UMODL1, UMPS, UNC13D, UNC79, UNC93B1, UNG, UNK,
UNKL, UPF2, UPP1, UPRT, UQCC1, UQCC5, UQCC6, UQCR11, UQCRC2, UQCRH, UQCRHL, URGCP, UROD, USF2, USHBP1, USO1, USP14, USP2, USP22, USP27X, USP28, USP3, USP30, USP31, USP32,
USP34, USP36, USP49, USP54, USP6NL, USP8, USP9X, USPL1, UTP11, UTP14A, UTP15, UTP18, UTP20, UTP25, UTP3, UTP4, UTS2R, UVRAG, UVSSA, VAC14, VAMP3, VAMP4, VAPA, VARS1, VARS2,
VASP, VCL, VEPH1, VEZT, VGF, VGLL4, VILL, VIM, VIPR1, VKORC1L1, VMA12, VMA21, VMA22, VPS11, VPS13B, VPS13D, VPS16, VPS18, VPS26A, VPS26C, VPS28, VPS33A, VPS35, VPS35L, VPS37B,
VPS37C, VPS37D, VPS41, VPS50, VPS72, VPS8, VRK2, VRK3, VRTN, VSIG10L, VTN, VWA7, WAS, WASF1, WASHC2A, WASHC2C, WASHC4, WASHC5, WASL, WBP2, WBP2NL, WDFY1, WDHD1, WDR11, WDR13,
WDR17, WDR19, WDR24, WDR26, WDR33, WDR36, WDR43, WDR5B, WDR6, WDR62, WDR7, WDR74, WDR75, WDR77, WDR81, WDR90, WDSUB1, WEE1, WHR1, WIPF1, WIPI1, WNT1, WNT10A, WNT2B, WSB1,
WSCD2, WWC1, WWP2, XKR9, XPC, XPNPEP3, XPO1, XPO6, XPOT, XRCC3, XRCC4, XRN2, XRRA1, XXYLT1, XYLB, YAF2, YAP1, YARS1, YBX1, YBX3, YES1, YIF1B, YIPF1, YIPF7, YJU2,
YLPM1, YOD1, YPEL5, YTHDF1, YTHDF2, YTHDF3, YWHAB, YWHAG, YWHAQ, ZAR1L, ZBED1, ZBED3, ZBED6, ZBTB1, ZBTB10, ZBTB11, ZBTB2, ZBTB21, ZBTB25, ZBTB26, ZBTB32, ZBTB35, ZBTB37, ZBTB40, ZBTB49,
ZBTB7B, ZC3H11A, ZC3H12D, ZC3H15, ZC3H18, ZC3H4, ZC3H6, ZC3H7A, ZCCHC18, ZCCHC2, ZCCHC7, ZCCHC8, ZCWPW1, ZDHHC1, ZDHHC14, ZDHHC16, ZDHHC4, ZDHHC7, ZFAND5, ZFAND6, ZFAT, ZFHX3, ZFP62, ZFP64, ZFP91,
ZFP91-CNTF, ZFP92, ZFTRAF1, ZFYVE1, ZFYVE21, ZFYVE26, ZFYVE28, ZHX2, ZIC3, ZMAT3, ZMPSTE24, ZMYM3, ZMYM6, ZMYND12, ZMYND8, ZNF106, ZNF124, ZNF165, ZNF195, ZNF202, ZNF207, ZNF219, ZNF22, ZNF221, ZNF227,
ZNF239, ZNF253, ZNF263, ZNF274, ZNF280A, ZNF286A, ZNF292, ZNF3, ZNF311, ZNF317, ZNF318, ZNF322, ZNF324, ZNF331, ZNF335, ZNF33B, ZNF354B, ZNF398, ZNF408, ZNF417, ZNF425, ZNF451, ZNF460, ZNF487, ZNF496,
ZNF500, ZNF503, ZNF507, ZNF512, ZNF526, ZNF529, ZNF547, ZNF548, ZNF57, ZNF574, ZNF587, ZNF587B, ZNF598, ZNF616, ZNF623, ZNF628, ZNF630, ZNF641, ZNF644, ZNF652, ZNF669, ZNF688, ZNF706, ZNF747, ZNF768,
ZNF771, ZNF775, ZNF778, ZNF785, ZNF789, ZNF799, ZNF800, ZNF81, ZNF814, ZNF821, ZNF839, ZNF84, ZNF852, ZNF865, ZNF93, ZNFX1, ZNHIT3, ZNHIT6, ZNRF1, ZNRF2, ZPBP2, ZSCAN18, ZSCAN25, ZSCAN29, ZSCAN5A,
ZSWIM4, ZSWIM8, ZWILCH, ZZZ3
